# Male infertility due to large-headed multiflagellar polyploid spermatozoa

Organism: Homo sapiens
Source: Orphanet rare diseases and associated genes

A rare male infertility due to a sperm disorder characterized by the presence, in sperm, of a very high percentage of spermatozoa with enlarged head, irregular head shape, multiple flagella, and abnormal midpiece and acrosome. It is generally associated with severe oligoasthenozoospermia and a high rate of sperm chromosomal abnormalities (polyploidy, aneuploidy).

Associated genes (8):
- AKAP3 (A-kinase anchoring protein 3): disease-causing germline mutation(s) (loss of function), PMID:35228300
- ARMC12 (armadillo repeat containing 12): disease-causing germline mutation(s) (loss of function), PMID:35534203
- AURKC (aurora kinase C): disease-causing germline mutation(s) (loss of function), PMID:17435757 PMID:21733974
- CFAP47 (cilia and flagella associated protein 47): disease-causing germline mutation(s), PMID:33472045
- CFAP61 (cilia and flagella associated protein 61): disease-causing germline mutation(s), PMID:35387802
- DNAH10 (dynein axonemal heavy chain 10): disease-causing germline mutation(s), PMID:34237282
- DNHD1 (dynein heavy chain domain 1): disease-causing germline mutation(s), PMID:34932939
- IFT74 (intraflagellar transport 74): disease-causing germline mutation(s), PMID:33689014

Identifier: ORPHA:137893
Parent terms: is a Male infertility with teratozoospermia due to single gene mutation
